# Hepatitis C (part 1 of 2)

Organism: Homo sapiens
Source: miEAA, KEGG mature

microRNAs (1872):
hsa-let-7a-2-3p, hsa-let-7a-3p, hsa-let-7a-5p, hsa-let-7b-3p, hsa-let-7b-5p, hsa-let-7c-3p, hsa-let-7c-5p, hsa-let-7d-5p, hsa-let-7e-5p, hsa-let-7f-1-3p, hsa-let-7f-2-3p, hsa-let-7f-5p, hsa-let-7g-3p, hsa-let-7g-5p, hsa-let-7i-5p, hsa-miR-1-3p, hsa-miR-1-5p, hsa-miR-100-3p, hsa-miR-100-5p, hsa-miR-101-3p, hsa-miR-103a-3p, hsa-miR-103b, hsa-miR-105-5p, hsa-miR-106a-3p, hsa-miR-106a-5p,
hsa-miR-106b-5p, hsa-miR-107, hsa-miR-10a-5p, hsa-miR-10b-3p, hsa-miR-10b-5p, hsa-miR-1178-3p, hsa-miR-1178-5p, hsa-miR-1179, hsa-miR-1181, hsa-miR-1182, hsa-miR-1183, hsa-miR-1185-1-3p, hsa-miR-1185-2-3p, hsa-miR-1185-5p, hsa-miR-1193, hsa-miR-1197, hsa-miR-1199-3p, hsa-miR-1199-5p, hsa-miR-1200, hsa-miR-1202, hsa-miR-1206, hsa-miR-1207-3p, hsa-miR-1207-5p, hsa-miR-122-5p, hsa-miR-1224-5p,
hsa-miR-1225-3p, hsa-miR-1225-5p, hsa-miR-1226-3p, hsa-miR-1227-3p, hsa-miR-1228-3p, hsa-miR-1228-5p, hsa-miR-1229-3p, hsa-miR-1229-5p, hsa-miR-122b-3p, hsa-miR-122b-5p, hsa-miR-1231, hsa-miR-1233-3p, hsa-miR-1233-5p, hsa-miR-1234-3p, hsa-miR-1236-3p, hsa-miR-1237-3p, hsa-miR-1237-5p, hsa-miR-124-3p, hsa-miR-124-5p, hsa-miR-1243, hsa-miR-1244, hsa-miR-1245b-3p, hsa-miR-1246, hsa-miR-1247-3p, hsa-miR-1248,
hsa-miR-1249-5p, hsa-miR-1250-3p, hsa-miR-1251-3p, hsa-miR-1252-3p, hsa-miR-1253, hsa-miR-1255a, hsa-miR-1255b-5p, hsa-miR-1257, hsa-miR-1258, hsa-miR-125a-3p, hsa-miR-125a-5p, hsa-miR-125b-1-3p, hsa-miR-125b-5p, hsa-miR-126-3p, hsa-miR-126-5p, hsa-miR-1260a, hsa-miR-1260b, hsa-miR-1261, hsa-miR-1264, hsa-miR-1265, hsa-miR-1266-3p, hsa-miR-1267, hsa-miR-1268a, hsa-miR-1268b, hsa-miR-1270,
hsa-miR-1271-5p, hsa-miR-1272, hsa-miR-1273h-3p, hsa-miR-1273h-5p, hsa-miR-1276, hsa-miR-1277-5p, hsa-miR-1278, hsa-miR-1279, hsa-miR-128-1-5p, hsa-miR-128-3p, hsa-miR-1281, hsa-miR-1283, hsa-miR-1284, hsa-miR-1285-3p, hsa-miR-1285-5p, hsa-miR-1288-3p, hsa-miR-1288-5p, hsa-miR-1289, hsa-miR-129-1-3p, hsa-miR-129-2-3p, hsa-miR-129-5p, hsa-miR-1293, hsa-miR-1294, hsa-miR-1295a, hsa-miR-1295b-3p,
hsa-miR-1295b-5p, hsa-miR-1296-3p, hsa-miR-1296-5p, hsa-miR-1297, hsa-miR-1298-5p, hsa-miR-1299, hsa-miR-1301-3p, hsa-miR-1303, hsa-miR-1304-3p, hsa-miR-1304-5p, hsa-miR-1305, hsa-miR-1306-3p, hsa-miR-1306-5p, hsa-miR-1307-3p, hsa-miR-130a-3p, hsa-miR-130b-3p, hsa-miR-130b-5p, hsa-miR-132-3p, hsa-miR-132-5p, hsa-miR-1321, hsa-miR-1322, hsa-miR-1323, hsa-miR-1324, hsa-miR-133a-3p, hsa-miR-133a-5p,
hsa-miR-133b, hsa-miR-134-3p, hsa-miR-134-5p, hsa-miR-1343-3p, hsa-miR-1343-5p, hsa-miR-135a-5p, hsa-miR-135b-5p, hsa-miR-137-3p, hsa-miR-138-2-3p, hsa-miR-138-5p, hsa-miR-139-3p, hsa-miR-139-5p, hsa-miR-140-3p, hsa-miR-140-5p, hsa-miR-141-3p, hsa-miR-141-5p, hsa-miR-142-3p, hsa-miR-142-5p, hsa-miR-143-3p, hsa-miR-143-5p, hsa-miR-144-3p, hsa-miR-145-3p, hsa-miR-145-5p, hsa-miR-1468-3p, hsa-miR-146a-5p,
hsa-miR-146b-5p, hsa-miR-1470, hsa-miR-1471, hsa-miR-147a, hsa-miR-148a-3p, hsa-miR-148a-5p, hsa-miR-148b-3p, hsa-miR-149-3p, hsa-miR-149-5p, hsa-miR-150-3p, hsa-miR-150-5p, hsa-miR-151a-3p, hsa-miR-151a-5p, hsa-miR-151b, hsa-miR-152-3p, hsa-miR-152-5p, hsa-miR-153-5p, hsa-miR-1537-5p, hsa-miR-154-3p, hsa-miR-154-5p, hsa-miR-155-3p, hsa-miR-155-5p, hsa-miR-1587, hsa-miR-15a-3p, hsa-miR-15a-5p,
hsa-miR-15b-5p, hsa-miR-16-1-3p, hsa-miR-16-2-3p, hsa-miR-16-5p, hsa-miR-17-3p, hsa-miR-17-5p, hsa-miR-181a-5p, hsa-miR-181b-2-3p, hsa-miR-181b-3p, hsa-miR-181b-5p, hsa-miR-181c-5p, hsa-miR-181d-5p, hsa-miR-182-3p, hsa-miR-182-5p, hsa-miR-1825, hsa-miR-1827, hsa-miR-183-3p, hsa-miR-183-5p, hsa-miR-184, hsa-miR-185-3p, hsa-miR-185-5p, hsa-miR-186-3p, hsa-miR-186-5p, hsa-miR-187-3p, hsa-miR-187-5p,
hsa-miR-188-3p, hsa-miR-188-5p, hsa-miR-18a-3p, hsa-miR-18a-5p, hsa-miR-18b-3p, hsa-miR-18b-5p, hsa-miR-1908-3p, hsa-miR-1908-5p, hsa-miR-1909-3p, hsa-miR-1909-5p, hsa-miR-190a-3p, hsa-miR-191-5p, hsa-miR-1910-3p, hsa-miR-1910-5p, hsa-miR-1911-3p, hsa-miR-1912-3p, hsa-miR-1913, hsa-miR-1914-3p, hsa-miR-1915-3p, hsa-miR-1915-5p, hsa-miR-192-3p, hsa-miR-192-5p, hsa-miR-193a-3p, hsa-miR-193a-5p, hsa-miR-193b-3p,
hsa-miR-193b-5p, hsa-miR-194-3p, hsa-miR-195-3p, hsa-miR-195-5p, hsa-miR-196a-3p, hsa-miR-196a-5p, hsa-miR-196b-3p, hsa-miR-196b-5p, hsa-miR-197-3p, hsa-miR-197-5p, hsa-miR-1972, hsa-miR-1976, hsa-miR-198, hsa-miR-199a-3p, hsa-miR-199a-5p, hsa-miR-199b-3p, hsa-miR-199b-5p, hsa-miR-19a-3p, hsa-miR-19b-1-5p, hsa-miR-19b-2-5p, hsa-miR-19b-3p, hsa-miR-200a-3p, hsa-miR-200a-5p, hsa-miR-200b-3p, hsa-miR-200c-3p,
hsa-miR-200c-5p, hsa-miR-202-3p, hsa-miR-202-5p, hsa-miR-203a-3p, hsa-miR-203a-5p, hsa-miR-203b-3p, hsa-miR-204-3p, hsa-miR-204-5p, hsa-miR-205-3p, hsa-miR-205-5p, hsa-miR-2053, hsa-miR-2054, hsa-miR-206, hsa-miR-208a-3p, hsa-miR-208a-5p, hsa-miR-208b-3p, hsa-miR-208b-5p, hsa-miR-20a-3p, hsa-miR-20a-5p, hsa-miR-20b-3p, hsa-miR-20b-5p, hsa-miR-21-3p, hsa-miR-21-5p, hsa-miR-210-3p, hsa-miR-211-3p,
hsa-miR-211-5p, hsa-miR-2110, hsa-miR-2113, hsa-miR-2114-3p, hsa-miR-2114-5p, hsa-miR-2115-5p, hsa-miR-2116-3p, hsa-miR-2117, hsa-miR-212-3p, hsa-miR-212-5p, hsa-miR-214-3p, hsa-miR-214-5p, hsa-miR-215-5p, hsa-miR-216a-3p, hsa-miR-216a-5p, hsa-miR-216b-3p, hsa-miR-216b-5p, hsa-miR-217-5p, hsa-miR-218-1-3p, hsa-miR-218-2-3p, hsa-miR-218-5p, hsa-miR-219a-2-3p, hsa-miR-219a-5p, hsa-miR-219b-3p, hsa-miR-22-3p,
hsa-miR-22-5p, hsa-miR-221-3p, hsa-miR-221-5p, hsa-miR-222-3p, hsa-miR-222-5p, hsa-miR-223-3p, hsa-miR-223-5p, hsa-miR-224-3p, hsa-miR-224-5p, hsa-miR-2276-3p, hsa-miR-2277-3p, hsa-miR-2278, hsa-miR-2355-5p, hsa-miR-2392, hsa-miR-23a-3p, hsa-miR-23a-5p, hsa-miR-23b-3p, hsa-miR-23b-5p, hsa-miR-24-3p, hsa-miR-2467-3p, hsa-miR-2467-5p, hsa-miR-25-3p, hsa-miR-25-5p, hsa-miR-2681-3p, hsa-miR-2681-5p,
hsa-miR-2682-3p, hsa-miR-2682-5p, hsa-miR-26a-1-3p, hsa-miR-26a-5p, hsa-miR-26b-3p, hsa-miR-26b-5p, hsa-miR-27a-3p, hsa-miR-27a-5p, hsa-miR-27b-3p, hsa-miR-27b-5p, hsa-miR-28-3p, hsa-miR-28-5p, hsa-miR-2861, hsa-miR-2909, hsa-miR-296-3p, hsa-miR-296-5p, hsa-miR-297, hsa-miR-298, hsa-miR-299-3p, hsa-miR-299-5p, hsa-miR-29a-3p, hsa-miR-29a-5p, hsa-miR-29b-1-5p, hsa-miR-29b-3p, hsa-miR-29c-3p,
hsa-miR-300, hsa-miR-301a-3p, hsa-miR-301a-5p, hsa-miR-301b-3p, hsa-miR-301b-5p, hsa-miR-302a-3p, hsa-miR-302a-5p, hsa-miR-302b-3p, hsa-miR-302b-5p, hsa-miR-302c-3p, hsa-miR-302c-5p, hsa-miR-302d-3p, hsa-miR-302d-5p, hsa-miR-302e, hsa-miR-302f, hsa-miR-3064-3p, hsa-miR-3065-3p, hsa-miR-3065-5p, hsa-miR-30a-3p, hsa-miR-30a-5p, hsa-miR-30b-3p, hsa-miR-30b-5p, hsa-miR-30c-1-3p, hsa-miR-30c-2-3p, hsa-miR-30c-5p,
hsa-miR-30d-3p, hsa-miR-30d-5p, hsa-miR-30e-3p, hsa-miR-30e-5p, hsa-miR-31-3p, hsa-miR-31-5p, hsa-miR-3117-5p, hsa-miR-3119, hsa-miR-3120-3p, hsa-miR-3120-5p, hsa-miR-3121-3p, hsa-miR-3121-5p, hsa-miR-3123, hsa-miR-3124-3p, hsa-miR-3125, hsa-miR-3126-5p, hsa-miR-3127-3p, hsa-miR-3127-5p, hsa-miR-3128, hsa-miR-3129-5p, hsa-miR-3130-5p, hsa-miR-3132, hsa-miR-3133, hsa-miR-3134, hsa-miR-3135a,
hsa-miR-3135b, hsa-miR-3137, hsa-miR-3138, hsa-miR-3139, hsa-miR-3140-5p, hsa-miR-3143, hsa-miR-3144-3p, hsa-miR-3144-5p, hsa-miR-3145-5p, hsa-miR-3147, hsa-miR-3148, hsa-miR-3150a-3p, hsa-miR-3150b-3p, hsa-miR-3152-3p, hsa-miR-3153, hsa-miR-3154, hsa-miR-3155a, hsa-miR-3155b, hsa-miR-3156-3p, hsa-miR-3156-5p, hsa-miR-3157-3p, hsa-miR-3157-5p, hsa-miR-3158-3p, hsa-miR-3158-5p, hsa-miR-3159,
hsa-miR-3160-3p, hsa-miR-3160-5p, hsa-miR-3161, hsa-miR-3162-3p, hsa-miR-3162-5p, hsa-miR-3163, hsa-miR-3165, hsa-miR-3166, hsa-miR-3169, hsa-miR-3170, hsa-miR-3171, hsa-miR-3173-3p, hsa-miR-3175, hsa-miR-3176, hsa-miR-3178, hsa-miR-3179, hsa-miR-3180, hsa-miR-3180-3p, hsa-miR-3180-5p, hsa-miR-3183, hsa-miR-3184-5p, hsa-miR-3187-3p, hsa-miR-3187-5p, hsa-miR-3188, hsa-miR-3189-3p,
hsa-miR-3189-5p, hsa-miR-3190-3p, hsa-miR-3190-5p, hsa-miR-3191-3p, hsa-miR-3191-5p, hsa-miR-3192-5p, hsa-miR-3194-3p, hsa-miR-3196, hsa-miR-3198, hsa-miR-3199, hsa-miR-32-3p, hsa-miR-32-5p, hsa-miR-3202, hsa-miR-320a-3p, hsa-miR-320b, hsa-miR-320c, hsa-miR-323a-3p, hsa-miR-323a-5p, hsa-miR-323b-3p, hsa-miR-324-3p, hsa-miR-324-5p, hsa-miR-326, hsa-miR-328-3p, hsa-miR-328-5p, hsa-miR-329-3p,
hsa-miR-329-5p, hsa-miR-330-3p, hsa-miR-330-5p, hsa-miR-331-3p, hsa-miR-335-3p, hsa-miR-335-5p, hsa-miR-337-3p, hsa-miR-338-3p, hsa-miR-338-5p, hsa-miR-339-3p, hsa-miR-33a-3p, hsa-miR-33a-5p, hsa-miR-33b-5p, hsa-miR-340-3p, hsa-miR-340-5p, hsa-miR-342-3p, hsa-miR-342-5p, hsa-miR-345-3p, hsa-miR-345-5p, hsa-miR-346, hsa-miR-34a-3p, hsa-miR-34a-5p, hsa-miR-34b-3p, hsa-miR-34b-5p, hsa-miR-34c-3p,
hsa-miR-34c-5p, hsa-miR-3529-3p, hsa-miR-3605-5p, hsa-miR-3606-3p, hsa-miR-3606-5p, hsa-miR-3609, hsa-miR-361-3p, hsa-miR-361-5p, hsa-miR-3610, hsa-miR-3611, hsa-miR-3612, hsa-miR-3613-3p, hsa-miR-3613-5p, hsa-miR-3614-3p, hsa-miR-3614-5p, hsa-miR-3616-3p, hsa-miR-3616-5p, hsa-miR-3617-5p, hsa-miR-3619-5p, hsa-miR-362-3p, hsa-miR-362-5p, hsa-miR-3620-3p, hsa-miR-3620-5p, hsa-miR-3622a-3p, hsa-miR-3622a-5p,
hsa-miR-3622b-3p, hsa-miR-3622b-5p, hsa-miR-363-3p, hsa-miR-363-5p, hsa-miR-3646, hsa-miR-3648, hsa-miR-3649, hsa-miR-3650, hsa-miR-3652, hsa-miR-3657, hsa-miR-3658, hsa-miR-3659, hsa-miR-365a-3p, hsa-miR-365a-5p, hsa-miR-365b-3p, hsa-miR-365b-5p, hsa-miR-3661, hsa-miR-3662, hsa-miR-3663-3p, hsa-miR-3663-5p, hsa-miR-3664-3p, hsa-miR-3664-5p, hsa-miR-3665, hsa-miR-3666, hsa-miR-3668,
hsa-miR-367-3p, hsa-miR-367-5p, hsa-miR-3670, hsa-miR-3671, hsa-miR-3672, hsa-miR-3674, hsa-miR-3675-5p, hsa-miR-3677-5p, hsa-miR-3678-3p, hsa-miR-3678-5p, hsa-miR-3679-3p, hsa-miR-3679-5p, hsa-miR-3680-3p, hsa-miR-3681-3p, hsa-miR-3682-5p, hsa-miR-3685, hsa-miR-3688-3p, hsa-miR-3688-5p, hsa-miR-3689a-3p, hsa-miR-3689b-3p, hsa-miR-3689c, hsa-miR-3689d, hsa-miR-369-3p, hsa-miR-3690, hsa-miR-3691-3p,
hsa-miR-3692-3p, hsa-miR-3692-5p, hsa-miR-370-3p, hsa-miR-3714, hsa-miR-371a-3p, hsa-miR-371a-5p, hsa-miR-371b-3p, hsa-miR-371b-5p, hsa-miR-372-3p, hsa-miR-372-5p, hsa-miR-373-3p, hsa-miR-373-5p, hsa-miR-374a-3p, hsa-miR-374a-5p, hsa-miR-374b-5p, hsa-miR-374c-3p, hsa-miR-374c-5p, hsa-miR-375-3p, hsa-miR-376a-3p, hsa-miR-376b-3p, hsa-miR-376b-5p, hsa-miR-376c-3p, hsa-miR-376c-5p, hsa-miR-377-3p, hsa-miR-377-5p,
hsa-miR-378a-3p, hsa-miR-378a-5p, hsa-miR-378b, hsa-miR-378c, hsa-miR-378d, hsa-miR-378e, hsa-miR-378f, hsa-miR-378g, hsa-miR-378h, hsa-miR-378i, hsa-miR-378j, hsa-miR-379-3p, hsa-miR-380-3p, hsa-miR-380-5p, hsa-miR-381-3p, hsa-miR-381-5p, hsa-miR-382-3p, hsa-miR-382-5p, hsa-miR-383-3p, hsa-miR-383-5p, hsa-miR-384, hsa-miR-3907, hsa-miR-3909, hsa-miR-3910, hsa-miR-3911,
hsa-miR-3913-3p, hsa-miR-3915, hsa-miR-3916, hsa-miR-3918, hsa-miR-3919, hsa-miR-3922-3p, hsa-miR-3922-5p, hsa-miR-3924, hsa-miR-3925-5p, hsa-miR-3926, hsa-miR-3927-3p, hsa-miR-3927-5p, hsa-miR-3928-3p, hsa-miR-3929, hsa-miR-3934-5p, hsa-miR-3936, hsa-miR-3937, hsa-miR-3940-3p, hsa-miR-3940-5p, hsa-miR-3941, hsa-miR-3942-3p, hsa-miR-3943, hsa-miR-3972, hsa-miR-3973, hsa-miR-3975,
hsa-miR-3976, hsa-miR-3977, hsa-miR-409-3p, hsa-miR-409-5p, hsa-miR-410-3p, hsa-miR-410-5p, hsa-miR-411-3p, hsa-miR-411-5p, hsa-miR-412-3p, hsa-miR-421, hsa-miR-422a, hsa-miR-423-3p, hsa-miR-423-5p, hsa-miR-424-5p, hsa-miR-425-3p, hsa-miR-425-5p, hsa-miR-4251, hsa-miR-4252, hsa-miR-4253, hsa-miR-4254, hsa-miR-4255, hsa-miR-4256, hsa-miR-4257, hsa-miR-4258, hsa-miR-4260,
hsa-miR-4261, hsa-miR-4262, hsa-miR-4263, hsa-miR-4264, hsa-miR-4265, hsa-miR-4266, hsa-miR-4267, hsa-miR-4268, hsa-miR-4269, hsa-miR-4270, hsa-miR-4271, hsa-miR-4272, hsa-miR-4273, hsa-miR-4274, hsa-miR-4276, hsa-miR-4277, hsa-miR-4279, hsa-miR-4280, hsa-miR-4281, hsa-miR-4282, hsa-miR-4283, hsa-miR-4284, hsa-miR-4286, hsa-miR-4287, hsa-miR-4288,
hsa-miR-4289, hsa-miR-429, hsa-miR-4290, hsa-miR-4291, hsa-miR-4292, hsa-miR-4293, hsa-miR-4294, hsa-miR-4295, hsa-miR-4296, hsa-miR-4297, hsa-miR-4299, hsa-miR-4300, hsa-miR-4301, hsa-miR-4302, hsa-miR-4305, hsa-miR-4306, hsa-miR-4307, hsa-miR-4308, hsa-miR-4309, hsa-miR-431-5p, hsa-miR-4310, hsa-miR-4311, hsa-miR-4312, hsa-miR-4314, hsa-miR-4316,
hsa-miR-4317, hsa-miR-4318, hsa-miR-4319, hsa-miR-432-3p, hsa-miR-4320, hsa-miR-4322, hsa-miR-4323, hsa-miR-4324, hsa-miR-4325, hsa-miR-4326, hsa-miR-4328, hsa-miR-4329, hsa-miR-433-3p, hsa-miR-433-5p, hsa-miR-4418, hsa-miR-4420, hsa-miR-4423-5p, hsa-miR-4424, hsa-miR-4425, hsa-miR-4426, hsa-miR-4428, hsa-miR-4430, hsa-miR-4432, hsa-miR-4433a-3p, hsa-miR-4433b-3p,
hsa-miR-4434, hsa-miR-4435, hsa-miR-4436a, hsa-miR-4436b-3p, hsa-miR-4438, hsa-miR-4441, hsa-miR-4442, hsa-miR-4445-5p, hsa-miR-4446-3p, hsa-miR-4450, hsa-miR-4453, hsa-miR-4455, hsa-miR-4456, hsa-miR-4457, hsa-miR-4458, hsa-miR-4464, hsa-miR-4465, hsa-miR-4467, hsa-miR-4468, hsa-miR-4469, hsa-miR-4473, hsa-miR-4474-3p, hsa-miR-4477a, hsa-miR-4478, hsa-miR-448,
hsa-miR-4480, hsa-miR-4481, hsa-miR-4482-5p, hsa-miR-4483, hsa-miR-4486, hsa-miR-4487, hsa-miR-4488, hsa-miR-4489, hsa-miR-4490, hsa-miR-4491, hsa-miR-4492, hsa-miR-4493, hsa-miR-4495, hsa-miR-4496, hsa-miR-4498, hsa-miR-449a, hsa-miR-449b-3p, hsa-miR-449b-5p, hsa-miR-449c-5p, hsa-miR-4500, hsa-miR-4504, hsa-miR-4505, hsa-miR-4506, hsa-miR-4507, hsa-miR-450a-2-3p,
hsa-miR-450a-5p, hsa-miR-450b-3p, hsa-miR-450b-5p, hsa-miR-4510, hsa-miR-4512, hsa-miR-4514, hsa-miR-4516, hsa-miR-4517, hsa-miR-4519, hsa-miR-451a, hsa-miR-451b, hsa-miR-452-3p, hsa-miR-452-5p, hsa-miR-4520-3p, hsa-miR-4522, hsa-miR-4524a-3p, hsa-miR-4524a-5p, hsa-miR-4524b-3p, hsa-miR-4524b-5p, hsa-miR-4527, hsa-miR-4530, hsa-miR-4531, hsa-miR-4533, hsa-miR-4534, hsa-miR-4537,
hsa-miR-4538, hsa-miR-4539, hsa-miR-454-3p, hsa-miR-454-5p, hsa-miR-4540, hsa-miR-455-3p, hsa-miR-455-5p, hsa-miR-4632-3p, hsa-miR-4632-5p, hsa-miR-4633-3p, hsa-miR-4635, hsa-miR-4638-3p, hsa-miR-4638-5p, hsa-miR-4639-3p, hsa-miR-4642, hsa-miR-4643, hsa-miR-4644, hsa-miR-4645-3p, hsa-miR-4645-5p, hsa-miR-4646-5p, hsa-miR-4647, hsa-miR-4648, hsa-miR-4649-3p, hsa-miR-4649-5p, hsa-miR-4650-3p,
hsa-miR-4650-5p, hsa-miR-4651, hsa-miR-4652-3p, hsa-miR-4652-5p, hsa-miR-4654, hsa-miR-4656, hsa-miR-4657, hsa-miR-4658, hsa-miR-4659a-3p, hsa-miR-4659b-3p, hsa-miR-466, hsa-miR-4660, hsa-miR-4661-3p, hsa-miR-4662a-5p, hsa-miR-4662b, hsa-miR-4663, hsa-miR-4664-5p, hsa-miR-4666a-3p, hsa-miR-4666a-5p, hsa-miR-4666b, hsa-miR-4667-3p, hsa-miR-4668-3p, hsa-miR-4668-5p, hsa-miR-4669, hsa-miR-4670-3p,
hsa-miR-4672, hsa-miR-4673, hsa-miR-4675, hsa-miR-4676-5p, hsa-miR-4677-3p, hsa-miR-4677-5p, hsa-miR-4680-3p, hsa-miR-4680-5p, hsa-miR-4681, hsa-miR-4682, hsa-miR-4683, hsa-miR-4684-5p, hsa-miR-4685-3p, hsa-miR-4685-5p, hsa-miR-4686, hsa-miR-4687-5p, hsa-miR-4688, hsa-miR-4689, hsa-miR-4690-3p, hsa-miR-4691-3p, hsa-miR-4691-5p, hsa-miR-4692, hsa-miR-4693-3p, hsa-miR-4693-5p, hsa-miR-4694-3p,
hsa-miR-4694-5p, hsa-miR-4695-3p, hsa-miR-4695-5p, hsa-miR-4697-3p, hsa-miR-4697-5p, hsa-miR-4698, hsa-miR-4699-3p, hsa-miR-4699-5p, hsa-miR-4700-3p, hsa-miR-4701-5p, hsa-miR-4703-3p, hsa-miR-4704-3p, hsa-miR-4705, hsa-miR-4706, hsa-miR-4707-3p, hsa-miR-4708-3p, hsa-miR-4708-5p, hsa-miR-4709-3p, hsa-miR-4709-5p, hsa-miR-4710, hsa-miR-4711-3p, hsa-miR-4713-5p, hsa-miR-4714-5p, hsa-miR-4715-3p, hsa-miR-4715-5p
